Organism: Candidozyma auris
Source: Gene Ontology annotations
Aspect: biological process
Evidence codes: IEA electronic annotation

Genes annotated directly (1):
- CJI97_005230: acts upstream of or within, IEA

Further genes annotated to more specific terms (17):
B9J08_003111, B9J08_003971, B9J08_004004, CJI97_000738, CJI97_000894, CJI97_001193, CJI97_001207, CJI97_001925, CJI97_002109, CJI97_002506, CJI97_003441, CJI97_003978, CJI97_004139, CJI97_004291, CJI97_004393, CJI97_005116, CJI97_005404

GO term: GPI anchor metabolic process
The chemical reactions and pathways involving glycosylphosphatidylinositol anchors, molecular mechanisms for attaching membrane proteins to the lipid bilayer of cell membranes. Structurally they consist of a molecule of phosphatidylinositol to which is linked, via the C-6 hydroxyl of the inositol, a carbohydrate chain. This chain is in turn linked to the protein through an ethanolamine phosphate group, the amino group of which is in amide linkage with the C-terminal carboxyl of the protein chain, the phosphate group being esterified to the C-6 hydroxyl of the terminal mannose of the core carbohydrate chain.
Identifier: GO:0006505
Synonyms: glycosylphosphatidylinositol metabolic process; glycosylphosphatidylinositol metabolism; GPI anchor metabolism
Parent terms: is a glycerophospholipid metabolic process; is a glycolipid metabolic process
Child terms with annotated genes: GPI anchor biosynthetic process (17)
